Organism: Macaca mulatta
Source: Gene Ontology annotations
Aspect: biological process
Evidence codes: IEA electronic annotation

Genes annotated directly: involved in, IEA (5):
ALOX5, FFAR2, MDK, NINJ1, PTN

GO term: leukocyte chemotaxis involved in inflammatory response
The movement of an immune cell in response to an external stimulus contributing to an inflammatory response.
Identifier: GO:0002232
Parent terms: is a leukocyte migration involved in inflammatory response; is a leukocyte chemotaxis
